Gene list: 20448109-Table2
Species: Homo sapiens
Database: Harmonizome dataset GeneSigDB Published Gene Signatures
Study: PMID:20448109
Link: http://genesigdb.org/genesigdb/signaturedetail.jsp?signatureId=20448109-Table2
Set type: PubMedID
Association: gene-PubMedID associations by PubMedID of publication reporting gene signature
Measurement: association by data aggregation

Genes (90):
- MIR100 (microRNA 100)
- MIR103A1 (microRNA 103a-1)
- MIR106A (microRNA 106a)
- MIR106B (microRNA 106b)
- MIR107 (microRNA 107)
- MIR10A (microRNA 10a)
- MIR125A (microRNA 125a)
- MIR125B1 (microRNA 125b-1)
- MIR128-1 (microRNA 128-1)
- MIR133B (microRNA 133b)
- MIR140 (microRNA 140)
- MIR141 (microRNA 141)
- MIR142 (microRNA 142)
- MIR146A (microRNA 146a)
- MIR146B (microRNA 146b)
- MIR148A (microRNA 148a)
- MIR148B (microRNA 148b)
- MIR150 (microRNA 150)
- MIR151A (microRNA 151a)
- MIR15A (microRNA 15a)
- MIR15B (microRNA 15b)
- MIR16-1 (microRNA 16-1)
- MIR17 (microRNA 17)
- MIR181A1 (microRNA 181a-1)
- MIR181B1 (microRNA 181b-1)
- MIR181C (microRNA 181c)
- MIR185 (microRNA 185)
- MIR186 (microRNA 186)
- MIR18A (microRNA 18a)
- MIR191 (microRNA 191)
- MIR192 (microRNA 192)
- MIR194-1 (microRNA 194-1)
- MIR19A (microRNA 19a)
- MIR19B1 (microRNA 19b-1)
- MIR20A (microRNA 20a)
- MIR20B (microRNA 20b)
- MIR215 (microRNA 215)
- MIR22 (microRNA 22)
- MIR223 (microRNA 223)
- MIR23A (microRNA 23a)
- MIR23B (microRNA 23b)
- MIR24-1 (microRNA 24-1)
- MIR25 (microRNA 25)
- MIR26A1 (microRNA 26a-1)
- MIR26B (microRNA 26b)
- MIR27A (microRNA 27a)
- MIR27B (microRNA 27b)
- MIR28 (microRNA 28)
- MIR29A (microRNA 29a)
- MIR29B1 (microRNA 29b-1)
- MIR29C (microRNA 29c)
- MIR30A (microRNA 30a)
- MIR30B (microRNA 30b)
- MIR30C1 (microRNA 30c-1)
- MIR30D (microRNA 30d)
- MIR30E (microRNA 30e)
- MIR31 (microRNA 31)
- MIR32 (microRNA 32)
- MIR320A (microRNA 320a)
- MIR335 (microRNA 335)
- MIR338 (microRNA 338)
- MIR340 (microRNA 340)
- MIR342 (microRNA 342)
- MIR345 (microRNA 345)
- MIR361 (microRNA 361)
- MIR362 (microRNA 362)
- MIR363 (microRNA 363)
- MIR365A (microRNA 365a)
- MIR374A (microRNA 374a)
- MIR374B (microRNA 374b)
- MIR376C (microRNA 376c)
- MIR378A (microRNA 378a)
- MIR422A (microRNA 422a)
- MIR423 (microRNA 423)
- MIR425 (microRNA 425)
- MIR429 (microRNA 429)
- MIR455 (microRNA 455)
- MIR484 (microRNA 484)
- MIR500A (microRNA 500a)
- MIR505 (microRNA 505)
- MIR532 (microRNA 532)
- MIR582 (microRNA 582)
- MIR590 (microRNA 590)
- MIR652 (microRNA 652)
- MIR660 (microRNA 660)
- MIR93 (microRNA 93)
- MIR95 (microRNA 95)
- MIR99B (microRNA 99b)
- MIRLET7A1 (microRNA let-7a-1)
- MIRLET7E (microRNA let-7e)
